Organism: Homo sapiens
Source: MSigDB 2026.2.Hs, GO biological process

Members (59):
AK3, AK5, AK9, CAD, CDA, CDADC1, CMPK1, CMPK2, CTPS1, CTPS2, DCK, DCTD, DCTPP1, DHODH, DPYD, DPYS, DTYMK, DUT, ENPP3, ENTPD4, ENTPD5, ENTPD6, ENTPD7, LINC03106, MBD4,
NEIL1, NEIL2, NME1, NME2, NME3, NME4, NME5, NME6, NME7, NME9, NT5C, NT5C3A, NT5M, NTHL1, OGG1, PRPS1, RRM1, RRM2, SHMT1, SLC4A7, SMUG1, TDG, TK1, TYMP, TYMS,
UCK1, UCK2, UCKL1, UMPS, UNG, UPB1, UPP1, UPP2, UPRT

Gene set: GOBP_PYRIMIDINE_NUCLEOTIDE_METABOLIC_PROCESS
pyrimidine nucleotide metabolic process
Exact source: GO:0006220
